# RAD52

Organism: Homo sapiens
Source: Harmonizome dataset Pathway Commons Protein-Protein Interactions
Set type: interacting protein
Association: protein-protein associations from low-throughput or high-throughput protein-protein interaction data
Measurement: association by data aggregation

RAD52 homolog (S. cerevisiae). The protein encoded by this gene shares similarity with Saccharomyces cerevisiae Rad52, a protein important for DNA double-strand break repair and homologous recombination. This gene product was shown to bind single-stranded DNA ends, and mediate the DNA-DNA interaction necessary for the annealing of complementary DNA strands. It was also found to interact with DNA recombination protein RAD51, which suggested its role in RAD51 related DNA recombination and repair. A pseudogene of this gene is present on chromosome 2. Alternative splicing results in multiple transcript variants. Additional alternatively spliced transcript variants of this gene have been described, but their full-length nature is not known. [provided by RefSeq, Jul 2014] (NCBI Entrez Gene Database, 5893)

Genes (46):
- ABL1 (ABL proto-oncogene 1, non-receptor tyrosine kinase)
- ACTB (actin beta)
- ALDOA (aldolase, fructose-bisphosphate A)
- ARF1 (ARF GTPase 1)
- ARFGAP1 (ARF GTPase activating protein 1)
- CKB (creatine kinase B)
- DAZAP1 (DAZ associated protein 1)
- EEF1A1 (eukaryotic translation elongation factor 1 alpha 1)
- EEF1D (eukaryotic translation elongation factor 1 delta)
- EEF1G (eukaryotic translation elongation factor 1 gamma)
- ENO1 (enolase 1)
- ERCC1 (ERCC excision repair 1, endonuclease non-catalytic subunit)
- ERCC2 (ERCC excision repair 2, TFIIH core complex helicase subunit)
- ERCC3 (ERCC excision repair 3, TFIIH core complex helicase subunit)
- ERCC4 (ERCC excision repair 4, endonuclease catalytic subunit)
- GAPDH (glyceraldehyde-3-phosphate dehydrogenase)
- GNAI1 (G protein subunit alpha i1)
- HSP90AA1 (heat shock protein 90 alpha family class A member 1)
- HSPA1B (heat shock protein family A (Hsp70) member 1B)
- HSPA4 (heat shock protein family A (Hsp70) member 4)
- HSPA8 (heat shock protein family A (Hsp70) member 8)
- HSPD1 (heat shock protein family D (Hsp60) member 1)
- LDHB (lactate dehydrogenase B)
- MCM2 (minichromosome maintenance complex component 2)
- MCM3 (minichromosome maintenance complex component 3)
- PFN1 (profilin 1)
- POLR2A (RNA polymerase II subunit A)
- PPIA (peptidylprolyl isomerase A)
- PRDX1 (peroxiredoxin 1)
- PRDX2 (peroxiredoxin 2)
- PRDX6 (peroxiredoxin 6)
- RAD51 (RAD51 recombinase)
- RPA1 (replication protein A1)
- RPA2 (replication protein A2)
- RPA3 (replication protein A3)
- RPS10 (ribosomal protein S10)
- RPS19 (ribosomal protein S19)
- SEC13 (SEC13 homolog, nuclear pore and COPII component)
- SUMO1 (small ubiquitin like modifier 1)
- TPRKB (TP53RK binding protein)
- TUBA1A (tubulin alpha 1a)
- TUBA1B (tubulin alpha 1b)
- UBE2I (ubiquitin conjugating enzyme E2 I)
- WRN (WRN RecQ like helicase)
- YWHAE (tyrosine 3-monooxygenase/tryptophan 5-monooxygenase activation protein epsilon)
- YWHAZ (tyrosine 3-monooxygenase/tryptophan 5-monooxygenase activation protein zeta)

Link: http://www.ncbi.nlm.nih.gov/gene/5893
